# Davis-Wells syndrome

Organism: Danio rerio
Source: Alliance of Genome Resources disease annotations
Evidence codes: IEA electronic annotation

A syndrome characterized by mild cognitive impairment, dysmorphism featuring oculoauricular abnormalities, and developmental defects involving genitourinary and digestive tracts that has material basis in homozygous or compound heterozygous mutation in the CACHD1 gene on chromosome 1p31.

Associated genes (1):
- cachd1 (cache domain containing 1): implicated via orthology, IEA based on CACHD1 (Hsa)

Identifier: DOID:0070692
Parent terms: is a autosomal recessive disease; is a syndrome
